SM1R.p
Caenorhabditis elegans, WormBase anatomy annotations

post-embryonic cell of pedigree SM1R.p

Identifier: WBbt:0007305
Parent terms: is a post-embryonic cell

Genes expressed here (1):
- dig-1 (Mesocentin): WBPaper00028377
